Regulon: MYB33 binding targets (part 2 of 3)
Species: Arabidopsis thaliana
Database: Plant Cistrome DAP-seq (O'Malley et al. 2016)
Family: MYB
Product: myb domain protein 33
GEO sample: GSM1925438
Assay: DAP-seq on native, methylated leaf genomic DNA
Peaks: 22513
Target rule: peak summit from 1,000 bp upstream to 200 bp downstream of the gene start

Genes with a peak near their start, continued:
AT3G06335, AT3G06440, AT3G06520, AT3G06530, AT3G06545, AT3G06590, AT3G06665, AT3G06680, AT3G06750, AT3G06778, AT3G06870, AT3G06962, AT3G06980, AT3G07010, AT3G07030, AT3G07070, AT3G07080, AT3G07210, AT3G07320, AT3G07340, AT3G07425, AT3G07440, AT3G07530, AT3G07570, AT3G07660,
AT3G07670, AT3G07760, AT3G07870, AT3G07910, AT3G08490, AT3G08630, AT3G08840, AT3G08910, AT3G08930, AT3G09032, AT3G09035, AT3G09060, AT3G09100, AT3G09200, AT3G09405, AT3G09410, AT3G09430, AT3G09450, AT3G09505, AT3G09580, AT3G09590, AT3G09595, AT3G09670, AT3G09700, AT3G09750,
AT3G09930, AT3G09975, AT3G09980, AT3G10015, AT3G10030, AT3G10040, AT3G10090, AT3G10116, AT3G10180, AT3G10185, AT3G10190, AT3G10200, AT3G10250, AT3G10310, AT3G10320, AT3G10350, AT3G10415, AT3G10430, AT3G10439, AT3G10440, AT3G10460, AT3G10610, AT3G10720, AT3G10790, AT3G10810,
AT3G10860, AT3G10880, AT3G11100, AT3G11150, AT3G11160, AT3G11180, AT3G11210, AT3G11230, AT3G11250, AT3G11310, AT3G11320, AT3G11450, AT3G11470, AT3G11530, AT3G11591, AT3G11600, AT3G11690, AT3G11720, AT3G11760, AT3G11773, AT3G11780, AT3G11800, AT3G11890, AT3G11930, AT3G11950,
AT3G11960, AT3G12100, AT3G12130, AT3G12410, AT3G12430, AT3G12510, AT3G12540, AT3G12650, AT3G12710, AT3G12775, AT3G12860, AT3G12900, AT3G12910, AT3G12970, AT3G12977, AT3G13190, AT3G13226, AT3G13228, AT3G13230, AT3G13240, AT3G13350, AT3G13410, AT3G13420, AT3G13435, AT3G13437,
AT3G13440, AT3G13480, AT3G13560, AT3G13590, AT3G13600, AT3G13650, AT3G13674, AT3G13677, AT3G13680, AT3G13686, AT3G13770, AT3G13845, AT3G13880, AT3G13898, AT3G13940, AT3G13950, AT3G14067, AT3G14220, AT3G14330, AT3G14340, AT3G14360, AT3G14430, AT3G14431, AT3G14580, AT3G14730,
AT3G14820, AT3G14840, AT3G14880, AT3G14960, AT3G15040, AT3G15090, AT3G15280, AT3G15290, AT3G15358, AT3G15359, AT3G15480, AT3G15530, AT3G15548, AT3G15550, AT3G15570, AT3G15604, AT3G15610, AT3G15710, AT3G15720, AT3G15800, AT3G15810, AT3G15830, AT3G15860, AT3G15920, AT3G15930,
AT3G16190, AT3G16510, AT3G16750, AT3G16760, AT3G16851, AT3G17030, AT3G17070, AT3G17080, AT3G17130, AT3G17230, AT3G17280, AT3G17430, AT3G17570, AT3G17626, AT3G17800, AT3G17890, AT3G18120, AT3G18150, AT3G18180, AT3G18190, AT3G18210, AT3G18215, AT3G18230, AT3G18235, AT3G18240,
AT3G18291, AT3G18295, AT3G18310, AT3G18360, AT3G18362, AT3G18460, AT3G18510, AT3G18760, AT3G18870, AT3G18880, AT3G18930, AT3G19020, AT3G19184, AT3G19440, AT3G19460, AT3G19470, AT3G19508, AT3G19530, AT3G19540, AT3G19610, AT3G19690, AT3G19810, AT3G19880, AT3G19895, AT3G19920,
AT3G19940, AT3G20180, AT3G20220, AT3G20260, AT3G20270, AT3G20590, AT3G20620, AT3G20800, AT3G20850, AT3G20920, AT3G20930, AT3G21000, AT3G21140, AT3G21300, AT3G21310, AT3G21330, AT3G21338, AT3G21340, AT3G21475, AT3G21480, AT3G21490, AT3G21620, AT3G21710, AT3G21910, AT3G22000,
AT3G22010, AT3G22022, AT3G22057, AT3G22072, AT3G22100, AT3G22142, AT3G22230, AT3G22240, AT3G22345, AT3G22410, AT3G22421, AT3G22430, AT3G22510, AT3G22600, AT3G22620, AT3G22720, AT3G22723, AT3G22750, AT3G22910, AT3G22920, AT3G23040, AT3G23080, AT3G23245, AT3G23260, AT3G23300,
AT3G23310, AT3G23320, AT3G23350, AT3G23360, AT3G23370, AT3G23450, AT3G23460, AT3G23530, AT3G23540, AT3G23600, AT3G23650, AT3G23750, AT3G23840, AT3G23870, AT3G24000, AT3G24020, AT3G24068, AT3G24070, AT3G24080, AT3G24150, AT3G24200, AT3G24210, AT3G24230, AT3G24250, AT3G24460,
AT3G24465, AT3G24490, AT3G24518, AT3G24600, AT3G24610, AT3G24612, AT3G24614, AT3G24615, AT3G24670, AT3G24750, AT3G24790, AT3G24820, AT3G24840, AT3G24850, AT3G25030, AT3G25150, AT3G25160, AT3G25260, AT3G25400, AT3G25430, AT3G25480, AT3G25545, AT3G25640, AT3G25750, AT3G25795,
AT3G25810, AT3G25855, AT3G25870, AT3G25880, AT3G25910, AT3G26000, AT3G26040, AT3G26050, AT3G26080, AT3G26130, AT3G26235, AT3G26350, AT3G26440, AT3G26580, AT3G26700, AT3G26730, AT3G26750, AT3G26820, AT3G26880, AT3G26920, AT3G26922, AT3G26930, AT3G26934, AT3G26950, AT3G26990,
AT3G27027, AT3G27040, AT3G27100, AT3G27210, AT3G27270, AT3G27325, AT3G27330, AT3G27340, AT3G27360, AT3G27400, AT3G27410, AT3G27425, AT3G27500, AT3G27540, AT3G27570, AT3G27590, AT3G27630, AT3G27640, AT3G27770, AT3G27809, AT3G27870, AT3G27880, AT3G27950, AT3G28200, AT3G28216,
AT3G28220, AT3G28260, AT3G28280, AT3G28310, AT3G28440, AT3G28530, AT3G28540, AT3G28600, AT3G28620, AT3G28650, AT3G28660, AT3G28700, AT3G28780, AT3G28880, AT3G29000, AT3G29033, AT3G29036, AT3G29152, AT3G29185, AT3G29431, AT3G29580, AT3G29633, AT3G29760, AT3G30300, AT3G31068,
AT3G32036, AT3G41979, AT3G42050, AT3G42148, AT3G42150, AT3G42725, AT3G42800, AT3G42850, AT3G42860, AT3G42950, AT3G42970, AT3G43170, AT3G43400, AT3G43430, AT3G43431, AT3G43470, AT3G43520, AT3G43590, AT3G43750, AT3G43829, AT3G44100, AT3G44150, AT3G44170, AT3G44190, AT3G44280,
AT3G44326, AT3G44400, AT3G44450, AT3G44570, AT3G44590, AT3G44610, AT3G44620, AT3G44700, AT3G44704, AT3G44718, AT3G44740, AT3G44850, AT3G44870, AT3G44970, AT3G45040, AT3G45050, AT3G45080, AT3G45090, AT3G45093, AT3G45200, AT3G45220, AT3G45230, AT3G45242, AT3G45310, AT3G45470,
AT3G45500, AT3G45580, AT3G45620, AT3G45638, AT3G45670, AT3G45680, AT3G45710, AT3G45750, AT3G45770, AT3G45810, AT3G46020, AT3G46080, AT3G46086, AT3G46150, AT3G46160, AT3G46170, AT3G46280, AT3G46360, AT3G46370, AT3G46410, AT3G46450, AT3G46470, AT3G46500, AT3G46600, AT3G46610,
AT3G46630, AT3G46650, AT3G46658, AT3G46720, AT3G46870, AT3G46990, AT3G47040, AT3G47070, AT3G47836, AT3G47840, AT3G47910, AT3G48180, AT3G48208, AT3G48210, AT3G48275, AT3G48460, AT3G48515, AT3G48540, AT3G48550, AT3G48570, AT3G48660, AT3G48760, AT3G48840, AT3G48960, AT3G48980,
AT3G49030, AT3G49080, AT3G49100, AT3G49140, AT3G49142, AT3G49150, AT3G49160, AT3G49305, AT3G49550, AT3G49610, AT3G49630, AT3G49640, AT3G49710, AT3G49725, AT3G49744, AT3G49770, AT3G49790, AT3G49796, AT3G49810, AT3G49820, AT3G49890, AT3G49900, AT3G50030, AT3G50130, AT3G50180,
AT3G50190, AT3G50200, AT3G50270, AT3G50300, AT3G50350, AT3G50505, AT3G50570, AT3G50580, AT3G50590, AT3G50650, AT3G50651, AT3G50685, AT3G50720, AT3G50751, AT3G50780, AT3G50790, AT3G50800, AT3G50810, AT3G50840, AT3G50845, AT3G50850, AT3G50860, AT3G50880, AT3G51100, AT3G51120,
AT3G51140, AT3G51180, AT3G51200, AT3G51210, AT3G51220, AT3G51230, AT3G51340, AT3G51350, AT3G51370, AT3G51400, AT3G51440, AT3G51500, AT3G51530, AT3G51540, AT3G51660, AT3G51690, AT3G51720, AT3G51730, AT3G51760, AT3G51915, AT3G51930, AT3G52030, AT3G52050, AT3G52060, AT3G52070,
AT3G52110, AT3G52120, AT3G52155, AT3G52170, AT3G52260, AT3G52285, AT3G52460, AT3G52550, AT3G52565, AT3G52570, AT3G52700, AT3G52800, AT3G52830, AT3G52860, AT3G52905, AT3G52920, AT3G52955, AT3G52980, AT3G53075, AT3G53100, AT3G53190, AT3G53294, AT3G53360, AT3G53380, AT3G53390,
AT3G53470, AT3G53490, AT3G53580, AT3G53600, AT3G53630, AT3G53770, AT3G53890, AT3G53910, AT3G53930, AT3G53980, AT3G54000, AT3G54150, AT3G54160, AT3G54240, AT3G54270, AT3G54310, AT3G54470, AT3G54740, AT3G54750, AT3G54880, AT3G54910, AT3G55140, AT3G55390, AT3G55420, AT3G55600,
AT3G55780, AT3G55840, AT3G56130, AT3G56408, AT3G56510, AT3G56540, AT3G56730, AT3G56750, AT3G57020, AT3G57070, AT3G57340, AT3G57400, AT3G57450, AT3G57580, AT3G57700, AT3G57710, AT3G57720, AT3G57730, AT3G57740, AT3G57780, AT3G57840, AT3G57850, AT3G57890, AT3G57930, AT3G57940,
AT3G57970, AT3G58250, AT3G58270, AT3G58290, AT3G58310, AT3G58320, AT3G58340, AT3G58370, AT3G58440, AT3G58450, AT3G58760, AT3G58800, AT3G58830, AT3G58940, AT3G58950, AT3G58960, AT3G58980, AT3G59190, AT3G59290, AT3G59300, AT3G59415, AT3G59440, AT3G59470, AT3G59570, AT3G59630,
AT3G59640, AT3G59660, AT3G59670, AT3G59695, AT3G59740, AT3G59923, AT3G60150, AT3G60180, AT3G60260, AT3G60270, AT3G60300, AT3G60320, AT3G60340, AT3G60450, AT3G60490, AT3G60520, AT3G60560, AT3G60580, AT3G60647, AT3G60650, AT3G60680, AT3G60690, AT3G60700, AT3G60760, AT3G60770,
AT3G60780, AT3G60800, AT3G60805, AT3G60810, AT3G60897, AT3G60961, AT3G61035, AT3G61090, AT3G61105, AT3G61117, AT3G61118, AT3G61170, AT3G61260, AT3G61270, AT3G61300, AT3G61320, AT3G61360, AT3G61370, AT3G61390, AT3G61540, AT3G61670, AT3G61678, AT3G61680, AT3G61700, AT3G61826,
AT3G61827, AT3G61829, AT3G61840, AT3G61930, AT3G61962, AT3G62000, AT3G62010, AT3G62180, AT3G62190, AT3G62220, AT3G62260, AT3G62350, AT3G62400, AT3G62422, AT3G62710, AT3G62730, AT3G62840, AT3G62850, AT3G62900, AT3G63006, AT3G63052, AT3G63320, AT3G63340, AT3G63380, AT3G63400,
AT3G63480, AT4G00124, AT4G00130, AT4G00250, AT4G00350, AT4G00530, AT4G00560, AT4G00580, AT4G00610, AT4G00695, AT4G00700, AT4G00840, AT4G00895, AT4G00905, AT4G00940, AT4G00955, AT4G00960, AT4G01150, AT4G01180, AT4G01245, AT4G01290, AT4G01400, AT4G01410, AT4G01460, AT4G01575,
AT4G01595, AT4G01600, AT4G01810, AT4G01910, AT4G01915, AT4G01920, AT4G01930, AT4G01935, AT4G01960, AT4G02000, AT4G02010, AT4G02030, AT4G02040, AT4G02110, AT4G02310, AT4G02325, AT4G02340, AT4G02580, AT4G02760, AT4G02800, AT4G02830, AT4G02920, AT4G02950, AT4G03010, AT4G03113,
AT4G03115, AT4G03120, AT4G03220, AT4G03260, AT4G03370, AT4G03380, AT4G03405, AT4G03420, AT4G03440, AT4G03443, AT4G03470, AT4G03480, AT4G03540, AT4G03630, AT4G03827, AT4G03935, AT4G04200, AT4G04340, AT4G04480, AT4G04630, AT4G04750, AT4G04775, AT4G04940, AT4G04980, AT4G05030,
AT4G05040, AT4G05090, AT4G05136, AT4G05150, AT4G05220, AT4G05230, AT4G05240, AT4G05250, AT4G05350, AT4G05360, AT4G05460, AT4G05590, AT4G05632, AT4G06599, AT4G06676, AT4G06744, AT4G07390, AT4G07408, AT4G08140, AT4G08210, AT4G08263, AT4G08310, AT4G08345, AT4G08351, AT4G08406,
AT4G08410, AT4G08460, AT4G08510, AT4G08530, AT4G08670, AT4G08878, AT4G09040, AT4G09060, AT4G09150, AT4G09190, AT4G09340, AT4G09520, AT4G09630, AT4G09649, AT4G09810, AT4G09830, AT4G09880, AT4G09890, AT4G10010, AT4G10130, AT4G10140, AT4G10150, AT4G10190, AT4G10210, AT4G10220,
AT4G10260, AT4G10270, AT4G10280, AT4G10360, AT4G10430, AT4G10470, AT4G10480, AT4G10500, AT4G10507, AT4G10510, AT4G10550, AT4G10603, AT4G10730, AT4G10790, AT4G10860, AT4G10955, AT4G11000, AT4G11040, AT4G11100, AT4G11175, AT4G11177, AT4G11211, AT4G11270, AT4G11290, AT4G11385,
AT4G11390, AT4G11670, AT4G11730, AT4G11790, AT4G11860, AT4G11870, AT4G11910, AT4G11940, AT4G12150, AT4G12334, AT4G12450, AT4G12545, AT4G12680, AT4G12731, AT4G12735, AT4G12917, AT4G12980, AT4G13030, AT4G13070, AT4G13110, AT4G13130, AT4G13200, AT4G13210, AT4G13220, AT4G13230,
AT4G13245, AT4G13330, AT4G13360, AT4G13370, AT4G13450, AT4G13490, AT4G13590, AT4G13710, AT4G13760, AT4G13780, AT4G13790, AT4G13885, AT4G13955, AT4G13960, AT4G13992, AT4G14020, AT4G14050, AT4G14090, AT4G14096, AT4G14100, AT4G14190, AT4G14200, AT4G14240, AT4G14272, AT4G14310,
AT4G14315, AT4G14320, AT4G14330, AT4G14342, AT4G14345, AT4G14360, AT4G14370, AT4G14420, AT4G14530, AT4G14600, AT4G14650, AT4G14720, AT4G14805, AT4G14810, AT4G14815, AT4G14920, AT4G14930, AT4G14970, AT4G14990, AT4G15010, AT4G15050, AT4G15061, AT4G15120, AT4G15260, AT4G15270,
AT4G15520, AT4G15620, AT4G15710, AT4G15750, AT4G15765, AT4G15770, AT4G15820, AT4G15830, AT4G15840, AT4G15940, AT4G15960, AT4G16146, AT4G16240, AT4G16355, AT4G16360, AT4G16410, AT4G16450, AT4G16470, AT4G16490, AT4G16530, AT4G16610, AT4G16630, AT4G16710, AT4G16720, AT4G16750,
AT4G16765, AT4G16790, AT4G16800, AT4G16830, AT4G16850, AT4G16960, AT4G17100, AT4G17140, AT4G17240, AT4G17245, AT4G17280, AT4G17310, AT4G17370, AT4G17483, AT4G17505, AT4G17580, AT4G17680, AT4G17718, AT4G17990, AT4G17998, AT4G18000, AT4G18060, AT4G18070, AT4G18110, AT4G18250,
AT4G18282, AT4G18372, AT4G18400, AT4G18425, AT4G18440, AT4G18450, AT4G18460, AT4G18465, AT4G18580, AT4G18590, AT4G18593, AT4G18596, AT4G18630, AT4G18660, AT4G18690, AT4G18950, AT4G18970, AT4G19190, AT4G19191, AT4G19250, AT4G19360, AT4G19370, AT4G19420, AT4G19430, AT4G19460,
AT4G19480, AT4G19550, AT4G19645, AT4G19650, AT4G19740, AT4G19800, AT4G19860, AT4G19865, AT4G19930, AT4G19970, AT4G19980, AT4G20000, AT4G20080, AT4G20250, AT4G20300, AT4G20325, AT4G20350, AT4G20430, AT4G20790, AT4G20830, AT4G20860, AT4G20880, AT4G20970, AT4G21060, AT4G21213,
AT4G21310, AT4G21323, AT4G21580, AT4G21630, AT4G21640, AT4G21650, AT4G21660, AT4G21700, AT4G21745, AT4G21770, AT4G21780, AT4G21895, AT4G21903, AT4G21910, AT4G21920, AT4G21950, AT4G22212, AT4G22230, AT4G22235, AT4G22240, AT4G22250, AT4G22265, AT4G22290, AT4G22390, AT4G22400,
AT4G22440, AT4G22485, AT4G22510, AT4G22517, AT4G22520, AT4G22530, AT4G22560, AT4G22580, AT4G22592, AT4G22630, AT4G22635, AT4G22650, AT4G22660, AT4G22666, AT4G22753, AT4G22770, AT4G22820, AT4G22830, AT4G22940, AT4G23000, AT4G23030, AT4G23120, AT4G23205, AT4G23390, AT4G23490,
AT4G23500, AT4G23580, AT4G23730, AT4G23760, AT4G23780, AT4G23820, AT4G23840, AT4G23870, AT4G23910, AT4G23915, AT4G23950, AT4G23960, AT4G23970, AT4G24026, AT4G24050, AT4G24140, AT4G24160, AT4G24410, AT4G24780, AT4G24790, AT4G24805, AT4G24830, AT4G24860, AT4G24880, AT4G24970,
AT4G24974, AT4G25020, AT4G25030, AT4G25040, AT4G25090, AT4G25370, AT4G25390, AT4G25433, AT4G25635, AT4G25730, AT4G25920, AT4G25940, AT4G26010, AT4G26040, AT4G26190, AT4G26340, AT4G26370, AT4G26375, AT4G26380, AT4G26385, AT4G26390, AT4G26400, AT4G26410, AT4G26490, AT4G26542,
AT4G26580, AT4G26582, AT4G26670, AT4G26790, AT4G26795, AT4G26800, AT4G26830, AT4G26940, AT4G26980, AT4G26990, AT4G27020, AT4G27120, AT4G27280, AT4G27380, AT4G27390, AT4G27395, AT4G27400, AT4G27570, AT4G27595, AT4G27640, AT4G27652, AT4G27790, AT4G27870, AT4G27875, AT4G27880,
AT4G27900, AT4G27930, AT4G28000, AT4G28020, AT4G28030, AT4G28060, AT4G28068, AT4G28070, AT4G28260, AT4G28330, AT4G28370, AT4G28450, AT4G28460, AT4G28550, AT4G28652, AT4G28670, AT4G28690, AT4G28740, AT4G28790, AT4G28990, AT4G29030, AT4G29033, AT4G29035, AT4G29110, AT4G29240,
AT4G29260, AT4G29310, AT4G29390, AT4G29400, AT4G29440, AT4G29450, AT4G29550, AT4G29590, AT4G29620, AT4G29650, AT4G29690, AT4G29700, AT4G29710, AT4G29735, AT4G29780, AT4G29850, AT4G29890, AT4G29950, AT4G29960, AT4G29970, AT4G29980, AT4G30000, AT4G30010, AT4G30097, AT4G30100,
AT4G30150, AT4G30180, AT4G30240, AT4G30310, AT4G30330, AT4G30390, AT4G30410, AT4G30470, AT4G30500, AT4G30540, AT4G30660, AT4G30662, AT4G30790, AT4G30900, AT4G30910, AT4G30990, AT4G31070, AT4G31110, AT4G31150, AT4G31310, AT4G31320, AT4G31440, AT4G31470, AT4G31480, AT4G31490,
AT4G31570, AT4G31660, AT4G31810, AT4G31830, AT4G31895, AT4G31985, AT4G32020, AT4G32050, AT4G32060, AT4G32140, AT4G32190, AT4G32360, AT4G32390, AT4G32750, AT4G32760, AT4G32910, AT4G32915, AT4G32920, AT4G32950, AT4G33120, AT4G33150, AT4G33160, AT4G33180, AT4G33390, AT4G33467,
AT4G33500, AT4G33550, AT4G33560, AT4G33585, AT4G33720, AT4G33870, AT4G34035, AT4G34090, AT4G34140, AT4G34180, AT4G34215, AT4G34265, AT4G34310, AT4G34400, AT4G34555, AT4G34560, AT4G34600, AT4G34630, AT4G34730, AT4G34840, AT4G34880, AT4G34920, AT4G34975, AT4G35025, AT4G35030,
AT4G35110, AT4G35120, AT4G35165, AT4G35270, AT4G35320, AT4G35335, AT4G35430, AT4G35510, AT4G35610, AT4G35680, AT4G35733, AT4G35810, AT4G35820, AT4G36050, AT4G36090, AT4G36197, AT4G36245, AT4G36370, AT4G36515, AT4G36520, AT4G36580, AT4G36590, AT4G36600, AT4G36610, AT4G36640,
AT4G36770, AT4G36820, AT4G36945, AT4G36970, AT4G37022, AT4G37210, AT4G37445, AT4G37480, AT4G37510, AT4G37550, AT4G37710, AT4G37830, AT4G37880, AT4G37895, AT4G37900, AT4G38250, AT4G38350, AT4G38380, AT4G38490, AT4G38660, AT4G38670, AT4G38690, AT4G38820, AT4G38930, AT4G38932,
AT4G38940, AT4G38980, AT4G39140, AT4G39170, AT4G39290, AT4G39300, AT4G39345, AT4G39360, AT4G39361, AT4G39380, AT4G39520, AT4G39570, AT4G39600, AT4G39672, AT4G39790, AT4G39795, AT4G39810, AT4G39880, AT4G39930, AT4G39952, AT4G39970, AT4G40030, AT4G40040, AT4G40042, AT4G40050,
AT4G40085, AT5G01020, AT5G01030, AT5G01075, AT5G01110, AT5G01120, AT5G01130, AT5G01160, AT5G01210, AT5G01215, AT5G01230, AT5G01300, AT5G01365, AT5G01380, AT5G01390, AT5G01420, AT5G01430, AT5G01440, AT5G01445, AT5G01470, AT5G01590, AT5G01740, AT5G01760, AT5G01780, AT5G02021,
AT5G02025, AT5G02170, AT5G02180, AT5G02240, AT5G02520, AT5G02530, AT5G02540, AT5G02615, AT5G02720, AT5G02725, AT5G02730, AT5G02811, AT5G02830, AT5G02870, AT5G03030, AT5G03060, AT5G03100, AT5G03120, AT5G03220, AT5G03230, AT5G03250, AT5G03345, AT5G03380, AT5G03390, AT5G03420,
AT5G03480, AT5G03490, AT5G03500, AT5G03545, AT5G03620, AT5G03660, AT5G03668, AT5G03705, AT5G03775, AT5G03820, AT5G03830, AT5G03850, AT5G03900, AT5G03920, AT5G03970, AT5G04045, AT5G04060, AT5G04090, AT5G04160, AT5G04170, AT5G04238, AT5G04270, AT5G04320, AT5G04347, AT5G04420,
AT5G04480, AT5G04610, AT5G04690, AT5G04730, AT5G04830, AT5G04840, AT5G04860, AT5G04885, AT5G05020, AT5G05050, AT5G05180, AT5G05200, AT5G05210, AT5G05300, AT5G05310, AT5G05330, AT5G05360, AT5G05550, AT5G05598, AT5G05600, AT5G05640, AT5G05657, AT5G05790, AT5G05795, AT5G05800,
AT5G05840, AT5G05890, AT5G05965, AT5G05985, AT5G05990, AT5G06210, AT5G06330, AT5G06440, AT5G06550, AT5G06570, AT5G06730, AT5G06740, AT5G06790, AT5G07020, AT5G07030, AT5G07150, AT5G07170, AT5G07260, AT5G07322, AT5G07475, AT5G07490, AT5G07570, AT5G07571, AT5G07650, AT5G07675,
AT5G07710, AT5G07770, AT5G07910, AT5G07940, AT5G07980, AT5G08060, AT5G08075, AT5G08090, AT5G08139, AT5G08180, AT5G08250, AT5G08300, AT5G08390, AT5G08391, AT5G08400, AT5G08430, AT5G08440, AT5G08450, AT5G08480, AT5G08600, AT5G08650, AT5G08660, AT5G08695, AT5G08720, AT5G08750,
AT5G09280, AT5G09290, AT5G09300, AT5G09310, AT5G09380, AT5G09390, AT5G09430, AT5G09443, AT5G09450, AT5G09560, AT5G09770, AT5G09876, AT5G09960, AT5G10150, AT5G10160, AT5G10400, AT5G10410, AT5G10525, AT5G10530, AT5G10560, AT5G10650, AT5G10780, AT5G11020, AT5G11080, AT5G11090,
AT5G11225, AT5G11430, AT5G11550, AT5G11560, AT5G11600, AT5G11620, AT5G11680, AT5G11820, AT5G11830, AT5G11880, AT5G11940, AT5G11980, AT5G12000, AT5G12043, AT5G12050, AT5G12060, AT5G12070, AT5G12120, AT5G12280, AT5G12350, AT5G12400, AT5G12410, AT5G12460, AT5G12910, AT5G12950,
AT5G13030, AT5G13070, AT5G13100, AT5G13181, AT5G13225, AT5G13230, AT5G13240, AT5G13440, AT5G13810, AT5G13890, AT5G13920, AT5G13940, AT5G14011, AT5G14130, AT5G14230, AT5G14330, AT5G14440, AT5G14450, AT5G14470, AT5G14560, AT5G14650, AT5G14720, AT5G14730, AT5G14850, AT5G14860,
AT5G15060, AT5G15070, AT5G15180, AT5G15254, AT5G15280, AT5G15300, AT5G15420, AT5G15430, AT5G15610, AT5G15740, AT5G15815, AT5G15820, AT5G15870, AT5G15880, AT5G15910, AT5G15940, AT5G16090, AT5G16100, AT5G16140, AT5G16160, AT5G16220, AT5G16250, AT5G16300, AT5G16350, AT5G16360,
AT5G16380, AT5G16640, AT5G16650, AT5G16700, AT5G16720, AT5G16730, AT5G16800, AT5G16810, AT5G16870, AT5G16960, AT5G16980, AT5G17070, AT5G17073, AT5G17090, AT5G17100, AT5G17160, AT5G17262, AT5G17350, AT5G17440, AT5G17590, AT5G17650, AT5G17795, AT5G17820, AT5G17847, AT5G17850,
AT5G17900, AT5G18065, AT5G18150, AT5G18210, AT5G18255, AT5G18260, AT5G18330, AT5G18360, AT5G18470, AT5G18500, AT5G18661, AT5G18730, AT5G18755, AT5G18760, AT5G18940, AT5G19060, AT5G19090, AT5G19110, AT5G19120, AT5G19150, AT5G19172, AT5G19210, AT5G19221, AT5G19230, AT5G19250,
AT5G19270, AT5G19290, AT5G19485, AT5G19510, AT5G19540, AT5G19580, AT5G19590, AT5G19670, AT5G19730, AT5G19750, AT5G19800, AT5G19900, AT5G19930, AT5G19940, AT5G20060, AT5G20120, AT5G20225, AT5G20310, AT5G20670, AT5G20736, AT5G20820, AT5G20860, AT5G20950, AT5G20970, AT5G21030,
AT5G21070, AT5G21900, AT5G21950, AT5G22050, AT5G22160, AT5G22180, AT5G22400, AT5G22490, AT5G22545, AT5G22550, AT5G22590, AT5G22670, AT5G22730, AT5G22780, AT5G22794, AT5G22850, AT5G22860, AT5G22920, AT5G23027, AT5G23100, AT5G23160, AT5G23170, AT5G23180, AT5G23370, AT5G23390,
AT5G23540, AT5G23575, AT5G23590, AT5G23600, AT5G23750, AT5G23900, AT5G23903, AT5G23908, AT5G23910, AT5G23920, AT5G23930, AT5G24040, AT5G24080, AT5G24170, AT5G24180, AT5G24240, AT5G24250, AT5G24340, AT5G24370, AT5G24460, AT5G24580, AT5G24610, AT5G24620, AT5G24690, AT5G24740,
AT5G24810, AT5G24820, AT5G24879, AT5G24880, AT5G24890, AT5G24990, AT5G25010, AT5G25020, AT5G25080, AT5G25230, AT5G25310, AT5G25400, AT5G25430, AT5G25475, AT5G25570, AT5G25625, AT5G25790, AT5G25820, AT5G25840, AT5G25850, AT5G25860, AT5G26060, AT5G26070, AT5G26090, AT5G26100,
AT5G26110, AT5G26160, AT5G26180, AT5G26250, AT5G26260, AT5G26290, AT5G26300, AT5G26600, AT5G26610, AT5G26620, AT5G26630, AT5G26673, AT5G26680, AT5G26690, AT5G26700, AT5G26720, AT5G26740, AT5G26760, AT5G26848, AT5G27010, AT5G27020, AT5G27170, AT5G27290, AT5G27300, AT5G27330,
AT5G27340, AT5G27395, AT5G27430, AT5G27440, AT5G27470, AT5G27530, AT5G27715, AT5G27889, AT5G27890, AT5G27920, AT5G27930, AT5G27970, AT5G27980, AT5G27990, AT5G28040, AT5G28150, AT5G28160, AT5G28262, AT5G28320, AT5G28491, AT5G28500, AT5G28620, AT5G28690, AT5G28910, AT5G31412,
AT5G32450, AT5G32470, AT5G32613, AT5G33280, AT5G33300, AT5G33390, AT5G33421, AT5G34780, AT5G34828, AT5G34829, AT5G34869, AT5G35170, AT5G35380, AT5G35400, AT5G35430, AT5G35570, AT5G35688, AT5G35690, AT5G35695, AT5G35830, AT5G35930, AT5G35950, AT5G35995, AT5G36000, AT5G36002,
AT5G36100, AT5G36160, AT5G36240, AT5G36280, AT5G36300, AT5G36930, AT5G37010, AT5G37030, AT5G37050, AT5G37200, AT5G37210, AT5G37230, AT5G37280, AT5G37290, AT5G37310, AT5G37340, AT5G37350, AT5G37420, AT5G37450, AT5G37460, AT5G37485, AT5G37490, AT5G37620, AT5G37690, AT5G37760,
AT5G37840, AT5G37870, AT5G37900, AT5G37920, AT5G37940, AT5G38040, AT5G38070, AT5G38080, AT5G38300, AT5G38396, AT5G38500, AT5G38510, AT5G38520, AT5G38610, AT5G38680, AT5G38700, AT5G38750, AT5G38780, AT5G38910, AT5G38920, AT5G38990, AT5G39000, AT5G39200, AT5G39230, AT5G39330,
AT5G39365, AT5G39370, AT5G39410, AT5G39493, AT5G39520, AT5G39581, AT5G39600, AT5G39730, AT5G39850, AT5G39865, AT5G39895, AT5G39900, AT5G39910, AT5G39990, AT5G40020, AT5G40050, AT5G40060, AT5G40080, AT5G40150, AT5G40155, AT5G40180, AT5G40190, AT5G40250, AT5G40270, AT5G40275,
AT5G40320, AT5G40340, AT5G40405, AT5G40450, AT5G40460, AT5G40500, AT5G40570, AT5G40620, AT5G40630, AT5G40645, AT5G40690, AT5G40700, AT5G40710, AT5G40790, AT5G40855, AT5G40860, AT5G40960, AT5G40970, AT5G41050, AT5G41110, AT5G41120, AT5G41130, AT5G41140, AT5G41180, AT5G41420,
AT5G41500, AT5G41580, AT5G41612, AT5G41670, AT5G41675, AT5G41680, AT5G41730, AT5G41740, AT5G41765, AT5G41770, AT5G41850, AT5G41860, AT5G41920, AT5G41940, AT5G41950, AT5G42053, AT5G42110, AT5G42220, AT5G42290, AT5G42320, AT5G42330, AT5G42370, AT5G42430, AT5G42440, AT5G42450
